hivep2KO
Homo sapiens, Enrichr library Enrichr Users Contributed Lists 2020

Set type: gene lists contributed by users
Resource: https://maayanlab.cloud/Enrichr

Genes (127):
ADAMTS17, CEP85L, TMEM74, HIVEP2, KIT, NKAIN3, LRRTM4, MMD2, CNTNAP3C, CALN1, IGSF3, SSTR3, CHRNA7, MICAL2, TIAM2, PRKCE, ZEB2, WWC1, PPP1R14C, ID2, NRG3, KCNA1, ABCC8, NXPH3, RBFOX1,
DSCAM, NPY, TUBA4A, ACVR1C, PAPPA2, KCNJ3, ST18, PPP2R2C, CDH12, OLIG1, BAIAP2, BCAN, ADAMTS18, SYT4, EPHA5, PREX1, CAMKV, SST, ADCY1, LRRTM3, NEUROD1, CPLX2, NECAB1, RPS6KA5, RBM24,
CLMP, PDZRN3, SH3BGRL2, CHST15, PTPRT, LPL, MMP17, CNTNAP3B, NECAB3, HS3ST5, RASGRF1, CNR1, NFE2L3, DAB1, FAT4, NRP1, ENC1, GRIA4, NXPH1, FOSL2, HSPA12A, PLCB1, GPR17, SHTN1, NPTX1,
CNTNAP3, SOX5, ZBTB18, SLC17A7, RABGAP1L, SLC24A2, DUSP14, NXPH2, CABP1, ADAMTS3, ELOVL7, PRICKLE1, TCF4, KCNV1, HERC3, CNTN2, IER5, NDRG1, SLC44A5, CAMK4, BEND6, CHRFAM7A, NR4A3, RYR3, ITPR1,
GRIA1, TBATA, MTURN, NOS1, PRKCQ, MGLL, ANKRD63, ASCL1, PPP1R16B, KCTD4, HS6ST2, FLRT1, NDST3, SERINC5, DGKG, TRAK1, CAMK2B, ADRA2C, BHLHE22, ZNRF2, SEMA7A, LYPD6, CACNA1E, NUAK1, RNY1,
HS3ST4, GRM5
